achondrogenesis type IB
Xenopus tropicalis, Alliance of Genome Resources disease annotations

An achondrogenesis that has material basis in mutation in the SLC26A2 gene which results in umbilical or inguinal hernia and a prominent rounded abdomen.

Identifier: DOID:0080055
Synonyms: ACG1B; achondrogenesis, Fraccaro type; achondrogenesis type 1B; Fraccaro achondrogenesis
Parent terms: is a autosomal recessive disease; is a achondrogenesis; is a achondroplasia
Evidence codes: IEA electronic annotation

Associated genes (1):
- slc26a2 (solute carrier family 26 member 2): implicated via orthology, IEA based on SLC26A2 (Hsa)
